Organism: Homo sapiens
Source: Enrichr library lncHUB lncRNA Co-Expression
Set type: genes whose expression correlates most with the named gene across public RNA-seq samples
Resource: https://amp.pharm.mssm.edu/lnchub/

Genes (100):
CAPN2, ACBD3, OR1E2, UBE2Q1, CDC42SE1, EYS, PYGO2, GGCX, GCH1, EPHX3, ANP32E, CHUK, POLH, YME1L1, USP17L25, LINGO4, SHC1, USP17L29, ZNF571, ZNF527, TOR1AIP2, SLC35G2, OPRM1, ENSA, SCG2,
USP17L24, USP17L30, OR2AE1, SMG5, CPS1, LYSMD1, C1orf56, TPBGL, PI4K2B, LTAP1, CHRNB4, FAM163A, VPS45, NPBWR2, TDRKH, USP17L18, USP17L17, GABPB2, SNX27, PIP5K1A, OR10AD1, ADIPOR1, UCHL5, SLC25A44, HMGB3,
USP17L19, CHML, CHD1L, USP17L20, BLZF1, UHMK1, USP17L13, SANBR, SLC16A14, MOCOS, PTP4A1, CHGB, LRP11, LPGAT1, ADAR, SLK, RAB3GAP2, SIK1, C2CD4D, USP17L10, CD46, LGSN, USP17L22, EFNA1, THEM5,
TANC2, PLCH2, USP17L21, USP17L12, ARNT, EXOC8, SIK1B, MAP3K9, CYB561, RORC, USP17L26, USP17L15, HS6ST2, TUFT1, USP17L11, SLC6A14, USP17L23, ATF6, SLC6A2, F11R, USP17L28, USP17L27, ATP1B1, SLC31A1, DCST1

Set: C2CD4D-AS1
